Transcription factor: ZNF829 (zinc finger protein 829)
Species: Homo sapiens
Database: ChEA3, Enrichr query co-occurrence library
Content: the 300 genes that most often appear with the factor in gene lists submitted for enrichment analysis

Co-occurring genes (298):
ZNF568, NCOA3, EGR1, ZNF793, ZNF850, ZNF585A, ZNF253, ZNF567, ZNF529, ZNF569, ZNF570, POLR1B, ZNF585B, ZNF566, ZNF345, ZNF382, ZNF43, ZNF420, ZNF461, ZNF260, ZNF615, ZNF571, ZNF506, ZFP30, LRIG1,
ZNF486, ZNF708, ZNF85, ZNF528, FGFR1, ZNF256, ZFP82, ZNF790, ZNF606, ZNF347, ZNF737, ZNF542P, ZNF93, AURKB, CHD6, ZNF426, ZNF844, ZNF10, ARHGAP42, ZNF493, PIGU, ZNF772, ZNF136, ZNF616, POLR1G,
ZNF229, ZNF502, ZNF736, ZNF551, LCOR, MELTF, CADPS2, ABCB1, ZNF91, ZNF404, ZNF527, ZNF682, GDF15, CHEK2, HOOK2, PDPK1, ABCA1, HOOK1, PMAIP1, ZNF92, SMIM29, ZNF107, ZNF273, BRCA2, SCML2,
VCAN, ZNF678, ZNF300, KLF12, PTP4A3, ZNF626, ZNF875, BHLHE40, ZNF429, ZNF470, FEM1C, ZNF331, PXDN, HERC5, ZNF480, SERPINB8, ZNF776, ZNF573, PLAG1, ZFP14, KLHL15, RYR2, JAKMIP2, ZNF227, ZNF84,
ZNF649, ZNF680, SGO1, ZNF880, ZNF83, ZNF577, EPRS1, ZSCAN18, ZNF607, FAM111B, POPDC1, ZNF441, ZNF221, SLC7A11, ZNF471, PRKACB, MTUS1, FAM169A, ZNF714, ZNF667, ZNF549, TXNIP, ZFP28, ZNF432, ZNF578,
ARRDC3, DLGAP5, ZNF283, ZNF350, SAMD9, ZNF614, RFX3, ZNF605, ZNF415, CENPF, MBNL1, ZNF530, ZNF440, ZNF700, WNK3, ASNS, PCDHGA5, BEX2, ZNF268, ZNF711, KIF20B, ZNF583, ZNF813, VSIG2, NRIP3,
POLA1, CDC6, ZNF264, PDE7A, H2BC5, ZNF431, COLEC11, SUV39H2, ZMAT3, NFIB, BIRC5, DDR2, DSEL, EXOSC2, MNS1, MIER3, WDHD1, RICTOR, ZNF439, SLCO4C1, LPAR1, FZD9, ADM, INTS6, BUB1,
TEX9, RHOB, VRK1, RFC4, ZNF180, CYP21A2, KBTBD8, ARID5B, PSAT1, MIS18BP1, ZNF304, ZNF594, ZNF625, ZNF329, ZNF644, FANCA, EXO1, NRXN3, E2F3, CAMK4, ZNF525, N4BP2, FAM117B, TTLL7, PTBP2,
CENPE, ZIK1, CDC25A, ZSCAN12, SKP2, ENPP4, ZNF160, ZNF718, ZNF701, ZNF563, ZNF100, ARL4C, OIP5, SMC4, VAV3, RAB3B, NCAPG, FADS1, HELLS, ZNF234, ZNF146, ZNF559, ZNF610, GPR155, CDKN1A,
SGK3, MDN1, HOOK3, ATM, ZWILCH, ZBTB20, ZNF302, FN1, ATF3, MASTL, GINS1, CEBPZ, XK, FANCB, RMI1, IL6ST, ABLIM1, ZNF226, ZNF121, ZNF788P, ZNF501, ZNF677, NR3C1, SLC38A1, ZDBF2,
NAA15, ESCO2, NUP155, ZNF419, ZNF879, NMNAT2, MYEF2, RUNX1T1, RPS6KA6, DNA2, CPM, CENPQ, SFXN2, NANOS1, TXLNG, BORA, ZNF780A, ZNF383, ZNF430, RALGPS2, PLXDC2, FBN1, KCNMB3, MED12L, CISD2,
SYTL2, MRPS12, TMOD2, BCLAF1, HSPA2, GNL3, CELSR1, APOL6, PANK1, VLDLR, USP37, ESF1, SMC2, DMD, FANCL, POLR2D, ZNF681, ZNF354C, IKZF2, EPHA4, MCM10, CDK6, PRSS23
